Organism: Homo sapiens
Source: ChEA3 tissue library, colon
Content: genes co-expressed with the factor in samples of this tissue

Co-expressed genes (300):
PRR15L, NGEF, TAOK3, NHSL1, OGDH, CUX1, TRIM3, GPR35, SIDT1, GAL3ST2, ZNRF2, C1orf210, FUT6, C9orf152, ITM2C, CCL15-CCL14, IQSEC2, B3GNT6, ATXN1, DCAF6, PLPBP, B3GNT8, RPH3AL, BBS1, PLPP6,
GRHL2, PCTP, ATOH1, TMC4, CAPN13, GPR160, COG1, CBLC, NUDT16L2P, RP11-77K12.1, ALDH2, PIP5K1B, PPDPF, STAM2, NXPE4, MARCHF3, RP11-20I23.3, LRRC24, ABHD14B, NDUFA7, OXNAD1, PIP4K2C, ZBTB7C, PRSS3, RDH5,
CAAP1, ZNF606, AP3S2, TRIP4, SGSM3, RP11-255H23.2, SQOR, RNPC3, ANO7, AC011513.3, MROH1, DEPTOR, SEMA6A, PRSS8, HOXA3, GALT, ANKS4B, SIRT7, SLC37A1, CXCL14, PHGR1, CHMP6, NDUFC2-KCTD14, OTUD7A, RNF5,
TMSB4XP4, GATA6, TMEM72, RP4-613B23.5, RAB2A, NPHP3-ACAD11, ATP23, CRB3, RSBN1L, RP11-80H5.5, RP11-561C5.4, PARP3, SSH3, DNAJC15, TDRD7, LGALS3, ZNF706, ATAT1, ABCC11, USP30, C8orf82, TBC1D10A, RETREG3, CCDC159, GCNT3,
SPIB, SCAMP2, ACOT8, CEACAM1, WBP1, CPT2, UBE2L5, ANKMY1, TSPAN1, TAPBPL, PDSS2, ADGRF3, ATP5PF, DSCAML1, AC104532.2, FAXDC2, MUS81, TMEM171, MRPL34, SMAP1, TMEM98, COMMD7, MCEE, CYTH1, NXPE1,
SYNJ2BP-COX16, ANO7L1, SUCLG1, STARD5, F8A3, TMED5, GOLGA2, FAM3D, SLC35A4, MAP1LC3A, GSS, REEP4, OST4, COPE, SLC29A3, ABHD11, AUP1, PROM1, LXN, ZNF226, CST3, RP11-371E8.4, MANSC1, PKN2, CCL28,
OLFML3, WASH3P, COX6C, NR3C2, CTD-2105E13.6, DHRS4, IL10RB, PIN1, CEACAM7, PIK3R2, ZNF576, MFSD8, PIAS1, ETFRF1, ACBD4, TAPBP, DOP1A, PDLIM1, RP5-874C20.8, SLC39A11, AC241585.1, ANG, PEX16, DIP2C-AS1, FAM177B,
AC004980.7, GPR34, RP11-244H3.4, RP11-26J3.4, ATP6V0D1, SLC51B, ZBTB7A, RFFL, SIPA1L3, PGCKA1, BTD, CAMTA1, BCAS1, ZFP64, FSAF1, KRT8, CTD-3105H18.16, RP11-849H4.2, CALML4, GLOD5, LMNTD2, PEX14, BCL2L14, DPY19L2P3, TMEM143,
SMIM19, BOLA3, CCNT2, ENTPD5, AVPI1, LRRC26, GOLPH3, OTUB1, TMLHE, NBR2, ZCCHC10, MTG1, STX5, ARF3, C14orf119, CARINH, GALNT8, TTC33, GPR39, FOLR2, SFXN5, PRXL2B, YIPF2, RNF146, LAMTOR1,
ST6GALNAC6, SPSB3, CNKSR1, CDK2AP2, FKBP2, MKRN2OS, CCDC92B, FARS2, TMEM230, MAPK7, NDUFS7, BRME1, PRRG2, TMBIM4, TCN2, FCGRT, SH3BGRL3, CPTP, MMP28, PIGR, CRYL1, TMEM134, POLR2I, NDUFA10, AIFM2,
GNG5, CCDC7, C19orf67, COA3, MRPL43, AL358852.1, GARIN5A, TCF7L2, BLOC1S4, ATF1, TMEM176A, SNURF, RP11-196G11.1, EMC4, ISX, SPA17, TTC38, ABHD8, NRF1, FXYD1, DCAKD, ACADM, BIN3, PPP1R7, ZFPL1,
GANC, TENT2, GPHRA, POU4F2, ZNF767P, BFAR, TSLIG1, TPP1, FUT2, NDUFA3, ATP6AP1, SOX30, TUSC1, OSGIN1, DBNDD2, C1orf52, DTNBP1, ZNF687, TP53I13, POU2F1, ABCC10, KLF5, RP1-169K13.3, ZNF577, FLYWCH2

Transcription factor: CASZ1 (castor zinc finger 1)
